# abnormal t-helper 2 cell number

Organism: Mus musculus (genes given as human orthologs)
Source: Harmonizome dataset MPO Gene-Phenotype Associations
Set type: phenotype
Association: gene-phenotype associations from phenotyping studies of knockout mice
Measurement: association by various assays depending on phenotype

anomaly in the number of the type of T-helper cell whose cytokine production promotes defense against extracellular parasites and humoral immune responses typical of allergy (Mammalian Phenotype Ontology, MP_0008089)

Genes (16):
- LAT (linker for activation of T cells)
- EBI3 (Epstein-Barr virus induced 3)
- IRF1 (interferon regulatory factor 1)
- IL13RA1 (interleukin 13 receptor subunit alpha 1)
- MIR155 (microRNA 155)
- IL4R (interleukin 4 receptor)
- PTPN13 (protein tyrosine phosphatase non-receptor type 13)
- STAT6 (signal transducer and activator of transcription 6)
- MMP9 (matrix metallopeptidase 9)
- TBX21 (T-box transcription factor 21)
- NDFIP1 (Nedd4 family interacting protein 1)
- IL13 (interleukin 13)
- POLB (DNA polymerase beta)
- NFATC2IP (nuclear factor of activated T cells 2 interacting protein)
- CHI3L1 (chitinase 3 like 1)
- APOE (apolipoprotein E)

Link: http://www.informatics.jax.org/searches/Phat.cgi?id=MP:0008089
